PMC10076348-41467 2023 37339 MOESM7 ESM.xlsx-Partial Buffering TR Up-Gene
Homo sapiens, Enrichr library Rummagene signatures

Study: PMC10076348
Set type: gene sets mined from supplementary tables of open-access papers
Resource: https://rummagene.com/

Labelled up (111):
A2M, ADAMTS15, AGT, ALCAM, ALK, APOBEC3B, APOBEC3D, APOBEC3F, APOBEC3G, APOBEC3H, ATL3, BHLHE41, BMP1, CAV1, CCDC9B, CCN1, CCN2, CCND1, CD44, CDKN2A, CDKN2B, COL14A1, COL1A2, COL27A1, CP,
CRISPLD1, CTSA, DDB2, EDA2R, EGR2, EHD2, ENTPD2, EPB41L4A, EVA1C, FAM111A, FAM89A, FBLN5, FKBP9, FLCN, FOXB1, FRMD8, FRMD8P1, GADD45B, GATA3, GDF5, GFRA1, GM2A, GNG12, GNS, HRK,
HS6ST3, HSDL2, IFIT1, IFIT1B, IFITM2, IFITM3, IL17RC, INPP5D, IRAK1, IRX3, KIF3B, LAMA4, LAMB1, LHX4, LIPG, LPL, MAFF, MAOB, MMP14, MYH9, NCAM2, NEDD9, NEUROD2, OTP, PAPLN,
PDE1C, PGPEP1, PLEKHA4, PLIN3, PPP1R14C, PRPH, PRRT3, PVR, RASGRF2, RHOJ, RRAGD, S100A6, SCARA3, SERPINE1, SERPINI2, SFXN3, SHROOM1, SIM2, SLC35F6, SLC4A2, SNX8, SPARCL1, SRF, STAP2, SYNDIG1,
SYNPO, TFAP2B, TGFB1I1, TGFB2, THBS2, TLCD2, TMOD3, TPST2, TUBB6, UNCX, WNT7B
